Organism: Homo sapiens
Source: CellMarker 2.0
Tissue: Pancreas
Condition: Pancreatic Ductal Adenocarcinoma

Marker genes (2):
- CD163 (CD163 molecule): experiment (PMID 33986743, 35380995)
- MRC1 (mannose receptor C-type 1): reported as CD206; experiment (PMID 33986743, 35380995)

Cell type: M2 macrophage, Pancreas, Pancreatic Ductal Adenocarcinoma
Cell Ontology: CL:0000890
Papers: Identification, Validation, and Utilization of Immune Cells in Pancreatic Ductal Adenocarcinoma Based on Marker Genes. Frontiers in immunology 2021 (PMID 33986743) | Inhibiting MNKs promote macrophage immunosuppressive phenotype to limit CD8+ T cell antitumor immunity. JCI insight 2022 (PMID 35380995)
